# GO0046686 response to cadmium ion

Organism: Rattus norvegicus
Source: miEAA, miRWalk GO mature

microRNAs (4):
- rno-miR-494-3p
- rno-miR-221-3p
- rno-miR-145-5p
- rno-miR-222-3p
